Organism: Mus musculus
Source: Alliance of Genome Resources curated wild-type expression
Aspect: anatomical structure

Genes expressed here (494):
- Tgfa: (TS23, RNA in situ) PMID:21267068
- Lrrcc1: (TS23, RNA in situ) PMID:21267068
- C1qtnf2: (TS23, RNA in situ) PMID:21267068
- Col9a3 (collagen, type IX, alpha 3): (TS23, RNA in situ) PMID:21267068
- Aif1l: (TS23, RNA in situ) PMID:21267068
- Fkbp14: (TS23, RNA in situ) PMID:21267068
- Pop5 (processing of precursor 5, ribonuclease P/MRP family (S. cerevisiae)): (TS23, RNA in situ) PMID:21267068
- Lsm11: (TS23, RNA in situ) PMID:21267068
- Pcdhga12: (TS23, RNA in situ) PMID:21267068
- Slc35e1: (TS23, RNA in situ) PMID:21267068
- Stk35: (TS23, RNA in situ) PMID:21267068
- Fap: (TS23, RNA in situ) PMID:21267068
- Pax7: (TS23, RNA in situ) PMID:21267068
- Tctn2: (TS23, RNA in situ) PMID:21267068
- Mdfi: (TS23, RNA in situ) PMID:21267068
- Chad: (TS23, RNA in situ) PMID:21267068
- Stk36: (TS23, RNA in situ) PMID:21267068
- Ufsp2 (UFM1-specific peptidase 2): (TS23, RNA in situ) PMID:21267068
- Ing4: (TS23, RNA in situ) PMID:21267068
- Iqsec1: (TS23, RNA in situ) PMID:21267068
- Zc3h18: (TS23, RNA in situ) PMID:21267068
- Gfpt2: (TS23, RNA in situ) PMID:21267068
- Col11a1: (TS23, RNA in situ) PMID:21267068
- Brpf3: (TS23, RNA in situ) PMID:21267068
- Entpd3: (TS23, RNA in situ) PMID:21267068
- Tns2: (TS23, RNA in situ) PMID:21267068
- Mia: (TS23, RNA in situ) PMID:21267068
- Ripk3: (TS23, RNA in situ) PMID:21267068
- E330013P04Rik: (TS23, RNA in situ) PMID:21267068
- Tspan3 (tetraspanin 3): (TS23, RNA in situ) PMID:21267068
- Tmem50b: (TS23, RNA in situ) PMID:21267068
- Prickle1 (prickle planar cell polarity protein 1): (TS23, RNA in situ) PMID:21267068
- Stard3nl (STARD3 N-terminal like): (TS23, RNA in situ) PMID:21267068
- Gaa: (TS23, RNA in situ) PMID:21267068
- Tmsb15l: (TS23, RNA in situ) PMID:21267068
- Mir493: (TS23, RNA in situ) PMID:21267068
- Slc35b4: (TS23, RNA in situ) PMID:21267068
- Ss18l2: (TS23, RNA in situ) PMID:21267068
- Sec16b: (TS23, RNA in situ) PMID:21267068
- Iigp1 (interferon inducible GTPase 1): (TS23, RNA in situ) PMID:21267068
- Cytl1: (TS23, RNA in situ) PMID:21267068
- Slc25a46: (TS23, RNA in situ) PMID:21267068
- Nog: (TS23, RNA in situ) PMID:21267068
- Mir763: (TS23, RNA in situ) PMID:21267068
- Septin8 (septin 8): (TS23, RNA in situ) PMID:21267068
- Cyfip2: (TS23, RNA in situ) PMID:21267068
- Idh1: (TS23, RNA in situ) PMID:21267068
- Cxcl12: (TS23, RNA in situ) PMID:21267068
- Moxd1: (TS23, RNA in situ) PMID:29122676
- Fam180a: (TS23, RNA in situ) PMID:21267068
- Wscd2: (TS23, RNA in situ) PMID:21267068
- Spats2l: (TS23, RNA in situ) PMID:21267068
- Serpina3n: (TS23, RNA in situ) PMID:21267068
- P3h4: (TS23, RNA in situ) PMID:21267068
- Col15a1: (TS23, RNA in situ) PMID:21267068
- Mir505: (TS23, RNA in situ) PMID:21267068
- Rit1: (TS23, RNA in situ) PMID:21267068
- Ndufb11b: (TS23, RNA in situ) PMID:21267068
- Apba2: (TS23, RNA in situ) PMID:21267068
- Mir470: (TS23, RNA in situ) PMID:21267068
- Nans: (TS23, RNA in situ) PMID:21267068
- Sh3glb2: (TS23, RNA in situ) PMID:21267068
- Mir409 (microRNA 409): (TS23, RNA in situ) PMID:21267068
- Cthrc1: (TS23, RNA in situ) PMID:21267068
- Thbd: (TS23, RNA in situ) PMID:21267068
- Rbp1: (TS23, RNA in situ) PMID:21267068
- 4921524J17Rik: (TS23, RNA in situ) PMID:21267068
- Clca3a1: (TS23, RNA in situ) PMID:21267068
- Tcam1: (TS23, RNA in situ) PMID:21267068
- Gpx2: (TS23, RNA in situ) PMID:21323725; (TS24, RNA in situ) PMID:21323725
- Gstm5: (TS23, RNA in situ) PMID:21267068
- U2af1: (TS23, RNA in situ) PMID:21267068
- Plekha4: (TS23, RNA in situ) PMID:21267068
- Eed: (TS23, RNA in situ) PMID:21267068
- Ltv1: (TS23, RNA in situ) PMID:21267068
- Itpr3: (TS23, RNA in situ) PMID:21267068
- Fry: (TS23, RNA in situ) PMID:21267068
- Pdk1: (TS23, RNA in situ) PMID:21267068
- Mir615: (TS23, RNA in situ) PMID:21267068
- Ptgfr: (TS23, RNA in situ) PMID:21267068
- Il17rc: (TS23, RNA in situ) PMID:21267068
- Cit: (TS23, RNA in situ) PMID:21267068
- Ccl27a: (TS23, RNA in situ) PMID:21267068
- Ptprv: (TS23, RNA in situ) PMID:21267068
- Cyp7b1: (TS23, RNA in situ) PMID:21267068
- Mmp8: (TS23, RNA in situ) PMID:21267068
- Gale: (TS23, RNA in situ) PMID:21267068
- Shc2: (TS23, RNA in situ) PMID:21267068
- Slc13a1: (TS23, RNA in situ) PMID:21267068
- Mir218-2: (TS23, RNA in situ) PMID:21267068
- Bub1: (TS23, RNA in situ) PMID:21267068
- Cdkn3 (cyclin dependent kinase inhibitor 3): (TS23, RNA in situ) PMID:21267068
- Cd200: (TS23, RNA in situ) PMID:21267068
- Mir676: (TS23, RNA in situ) PMID:21267068
- Aldh1a3: (TS23, RNA in situ) PMID:21267068
- Adipor1: (TS23, RNA in situ) PMID:15939384
- Cse1l: (TS23, RNA in situ) PMID:21267068
- Pde3a: (TS23, RNA in situ) PMID:21267068
- Rnf144b: (TS23, RNA in situ) PMID:21267068
- Loxl4: (TS23, RNA in situ) PMID:21267068
- Copb1: (TS23, RNA in situ) PMID:21267068
- Cd44: (TS23, RNA in situ) PMID:21267068
- Plin3: (TS23, RNA in situ) PMID:21267068
- Marchf2: (TS23, RNA in situ) PMID:21267068
- H2-T22: (TS23, RNA in situ) PMID:21267068
- Ednrb: (TS23, RNA in situ) PMID:21267068
- Mir721 (microRNA 721): (TS23, RNA in situ) PMID:21267068
- Egfr: (TS23, RNA in situ) PMID:21267068
- Edar: (TS23, RNA in situ) PMID:21267068
- Nbl1: (TS23, RNA in situ) PMID:21267068
- Ssr1: (TS23, RNA in situ) PMID:21267068
- Slc16a4: (TS23, RNA in situ) PMID:21267068
- Art4: (TS23, RNA in situ) PMID:21267068
- Col20a1: (TS23, RNA in situ) PMID:21267068
- Ubxn10: (TS23, RNA in situ) PMID:21267068
- Pebp4 (phosphatidylethanolamine binding protein 4): (TS23, RNA in situ) PMID:21267068
- Klf2: (TS23, RNA in situ) PMID:21267068
- Crispld1: (TS23, RNA in situ) PMID:29122676
- Ikbke: (TS23, RNA in situ) PMID:21267068
- Nat10: (TS23, RNA in situ) PMID:21267068
- Tnfsf12: (TS23, RNA in situ) PMID:21267068
- Gask1a: (TS23, RNA in situ) PMID:21267068
- Mapk15: (TS23, RNA in situ) PMID:21267068
- Crygd: (TS23, RNA in situ) PMID:21267068
- Col9a1: (TS23, RNA in situ) PMID:21267068
- Slc35e3: (TS23, RNA in situ) PMID:21267068
- Clint1: (TS23, RNA in situ) PMID:21267068
- Fzr1: (TS23, RNA in situ) PMID:21267068
- Soat1 (sterol O-acyltransferase 1): (TS23, RNA in situ) PMID:21267068
- Slc26a2: (TS23, RNA in situ) PMID:21267068
- Gpa33: (TS23, RNA in situ) PMID:21267068
- Bhlhb9 (basic helix-loop-helix domain containing, class B9): (TS23, RNA in situ) PMID:21267068
- P4ha2: (TS23, RNA in situ) PMID:21267068
- Esx1: (TS23, RNA in situ) PMID:21267068
- Cebpz: (TS23, RNA in situ) PMID:21267068
- Chst12: (TS23, RNA in situ) PMID:21267068
- P3h1: (TS23, RNA in situ) PMID:21267068
- Foxp4: (TS23, RNA in situ) PMID:21267068
- Bmp5: (TS23, RNA in situ) PMID:21267068
- Tmc1: (TS23, RNA in situ) PMID:21267068
- Deaf1: (TS23, RNA in situ) PMID:21267068
- Selenos: (TS23, RNA in situ) PMID:21267068
- Itga10 (integrin, alpha 10): (TS23, RNA in situ) PMID:21267068
- Acsbg1: (TS23, RNA in situ) PMID:21267068
- Prrx2: (TS23, RNA in situ) PMID:21267068
- P4ha3: (TS23, RNA in situ) PMID:21267068
- Atp6v1b1: (TS23, RNA in situ) PMID:21267068
- Col19a1: (TS23, RNA in situ) PMID:21267068
- Kdelr2: (TS23, RNA in situ) PMID:21267068
- Synpo: (TS23, RNA in situ) PMID:21267068
- Hadh: (TS23, RNA in situ) PMID:21267068
- Unc5a: (TS23, RNA in situ) PMID:21267068
- Stk32b: (TS23, RNA in situ) PMID:21267068
- Mir742: (TS23, RNA in situ) PMID:21267068
- Col4a6: (TS23, RNA in situ) PMID:21267068
- Tmem97: (TS23, RNA in situ) PMID:21267068
- Aldh6a1: (TS23, RNA in situ) PMID:21267068
- Matn3: (TS23, RNA in situ) PMID:21267068
- Cfap119: (TS23, RNA in situ) PMID:21267068
- Slc30a5: (TS23, RNA in situ) PMID:21267068
- Smoc1: (TS23, RNA in situ) PMID:21267068
- Atp8b2: (TS23, RNA in situ) PMID:21267068
- Mir93: (TS23, RNA in situ) PMID:21267068
- Mgat2: (TS23, RNA in situ) PMID:21267068
- Atp1a2: (TS23, RNA in situ) PMID:21267068
- Bcl9l: (TS23, RNA in situ) PMID:21267068
- Gmds: (TS23, RNA in situ) PMID:21267068
- Ruvbl2 (RuvB-like AAA ATPase 2): (TS23, RNA in situ) PMID:21267068
- Ogn: (TS23, RNA in situ) PMID:21267068
- Gdf10: (TS23, RNA in situ) PMID:21267068
- Nexmif: (TS23, RNA in situ) PMID:21267068
- Cth: (TS23, RNA in situ) PMID:21267068
- Foxc1: (TS23, RNA in situ) PMID:21267068
- Slc7a1: (TS23, RNA in situ) PMID:21267068
- Hmga2: (TS23, RNA in situ) PMID:21267068
- Mov10: (TS23, RNA in situ) PMID:21267068
- Tgfb1: (TS23, immunohistochemistry) PMID:3320058
- Slc35b2: (TS23, RNA in situ) PMID:21267068
- Plod2: (TS23, RNA in situ) PMID:21267068
- Ppp2r2b: (TS23, RNA in situ) PMID:21267068
- Zfp553 (zinc finger protein 553): (TS23, RNA in situ) PMID:21267068
- Tox: (TS23, RNA in situ) PMID:21267068
- Tex48: (TS23, RNA in situ) PMID:21267068
- Fam174b: (TS23, RNA in situ) PMID:21267068
- Kirrel1: (TS23, RNA in situ) PMID:21267068
- Rasl11b: (TS23, RNA in situ) PMID:21267068
- S100a10: (TS23, RNA in situ) PMID:21267068
- Pik3c3: (TS23, RNA in situ) PMID:21267068
- Sox9: (TS23, RNA in situ) PMID:21267068
- Nid1: (TS23, RNA in situ) PMID:21267068
- Cd59a: (TS23, RNA in situ) PMID:21267068
- Aqp1: (TS23, RNA in situ) PMID:21267068
- Tns3: (TS23, RNA in situ) PMID:21267068
- Noa1: (TS23, RNA in situ) PMID:21267068
- Plod1: (TS23, RNA in situ) PMID:21267068
- Cenps: (TS23, RNA in situ) PMID:21267068
- Pax9: (TS23, RNA in situ) PMID:21267068
- Bphl: (TS23, RNA in situ) PMID:21267068
- Srprb: (TS23, RNA in situ) PMID:21267068
- Arf4: (TS23, RNA in situ) PMID:21267068
- Zfp503: (TS23, RNA in situ) PMID:18351672
- Ddx19b: (TS23, RNA in situ) PMID:21267068
- Hip1r: (TS23, RNA in situ) PMID:21267068
- Eme1: (TS23, RNA in situ) PMID:21267068
- Podn: (TS23, RNA in situ) PMID:21267068
- Mir501: (TS23, RNA in situ) PMID:21267068
- Pop4: (TS23, RNA in situ) PMID:21267068
- Hmgb2: (TS23, RNA in situ) PMID:21267068
- Rflna: (TS23, RNA in situ) PMID:21267068
- Sdc4: (TS23, RNA in situ) PMID:21267068
- Mir450-2: (TS23, RNA in situ) PMID:21267068
- Cngb1: (TS23, RNA in situ) PMID:21267068
- Sec23a: (TS23, RNA in situ) PMID:21267068
- Mir455: (TS23, RNA in situ) PMID:21267068
- Gsc: (TS23, RNA in situ) PMID:21267068
- Ndufv2: (TS23, RNA in situ) PMID:21267068
- Alx1: (TS23, RNA in situ) PMID:29122676
- Scrg1: (TS23, RNA in situ) PMID:21267068
- Adamts19: (TS23, RNA in situ) PMID:21267068
- Mir450-1 (microRNA 450-1): (TS23, RNA in situ) PMID:21267068
- Erg: (TS23, RNA in situ) PMID:21267068
- Acsl1: (TS23, RNA in situ) PMID:21267068
- Mpz: (TS23, RNA in situ) PMID:21267068
- Pde8a: (TS23, RNA in situ) PMID:21267068
- Tsc22d3: (TS23, RNA in situ) PMID:21267068
- Cmtm5: (TS23, RNA in situ) PMID:21267068
- Scd3: (TS23, RNA in situ) PMID:21267068
- Actrt2: (TS23, RNA in situ) PMID:21267068
- Gpr19 (G protein-coupled receptor 19): (TS23, RNA in situ) PMID:21267068
- Caly: (TS23, RNA in situ) PMID:21267068
- Ramp1: (TS23, RNA in situ) PMID:21267068
- Adgra3: (TS23, RNA in situ) PMID:21267068
- Tgm2: (TS23, RNA in situ) PMID:21267068
- Neo1: (TS23, RNA in situ) PMID:21267068
- Ehd3: (TS23, RNA in situ) PMID:21267068
- C1qtnf7: (TS23, RNA in situ) PMID:21267068
- Angptl1 (angiopoietin-like 1): (TS23, RNA in situ) PMID:21267068
- Col8a1: (TS23, RNA in situ) PMID:21267068
- Alx4: (TS23, RNA in situ) PMID:21267068
- Mtss2: (TS23, RNA in situ) PMID:21267068
- Kdelr3: (TS23, RNA in situ) PMID:21267068
- Mir668: (TS23, RNA in situ) PMID:21267068
- Gpx7: (TS23, RNA in situ) PMID:21267068
- Mir743b: (TS23, RNA in situ) PMID:21267068
- Acot1: (TS23, RNA in situ) PMID:21267068
- Csrp2 (cysteine and glycine-rich protein 2): (TS23, RNA in situ) PMID:21267068
- Slc7a2: (TS23, RNA in situ) PMID:21267068
- Col27a1: (TS23, RNA in situ) PMID:21267068
- Frmd8: (TS23, RNA in situ) PMID:21267068
- Ext1: (TS23, RNA in situ) PMID:21267068
- Corin: (TS23, RNA in situ) PMID:10329693
- Mir300: (TS23, RNA in situ) PMID:21267068
- Camk1: (TS23, RNA in situ) PMID:21267068
- Loxl3: (TS23, RNA in situ) PMID:21267068
- Mir770 (microRNA 770): (TS23, RNA in situ) PMID:21267068
- Pla2g4a: (TS23, RNA in situ) PMID:21267068
- Acyp2: (TS23, RNA in situ) PMID:21267068
- Vps37b: (TS23, RNA in situ) PMID:21267068
- Prss23: (TS23, RNA in situ) PMID:21267068
- Rspo2: (TS23, RNA in situ) PMID:17035101
- Mospd2: (TS23, RNA in situ) PMID:21267068
- Ndrg2: (TS23, RNA in situ) PMID:21267068
- Ppp1r3b: (TS23, RNA in situ) PMID:21267068
- Mir34c: (TS23, RNA in situ) PMID:21267068
- Mvk: (TS23, RNA in situ) PMID:21267068
- Cspg4: (TS23, RNA in situ) PMID:21267068
- 2310057M21Rik: (TS23, RNA in situ) PMID:21267068
- Runx3: (TS23, RNA in situ) PMID:21267068
- Nrm: (TS23, RNA in situ) PMID:21267068
- Slc35f2: (TS23, RNA in situ) PMID:21267068
- Acsm2: (TS23, RNA in situ) PMID:21267068
- Matn1 (matrilin 1, cartilage matrix protein): (TS23, RNA in situ) PMID:21267068
- Tram2: (TS23, RNA in situ) PMID:21267068
- Foxi1: (TS23, RNA in situ) PMID:21267068
- Adipor2: (TS23, RNA in situ) PMID:15939384
- BC006965: (TS23, RNA in situ) PMID:21267068
- Klf9 (Kruppel-like transcription factor 9): (TS23, RNA in situ) PMID:21267068
- Cd248: (TS23, RNA in situ) PMID:21267068
- Ephb3: (TS24, RNA in situ) PMID:7478528
- Rcn2: (TS23, RNA in situ) PMID:21267068
- Col9a2: (TS23, RNA in situ) PMID:21267068
- Bag1: (TS23, RNA in situ) PMID:21267068
- Sorbs2: (TS23, RNA in situ) PMID:21267068
- Tmc5 (transmembrane channel-like gene family 5): (TS23, RNA in situ) PMID:21267068
- Mir339: (TS23, RNA in situ) PMID:21267068
- Thbs1: (TS23, RNA in situ) PMID:21267068
- Ldlr: (TS23, RNA in situ) PMID:21267068
- Clca3a2: (TS23, RNA in situ) PMID:21267068
- Dnajc18: (TS23, RNA in situ) PMID:21267068
- Pfkfb3: (TS23, RNA in situ) PMID:21267068
- Tnfaip1: (TS23, RNA in situ) PMID:21267068
- Tut7: (TS23, RNA in situ) PMID:21267068
- Ppa1: (TS23, RNA in situ) PMID:21267068
- Kank1: (TS23, RNA in situ) PMID:21267068
- Gucy1a1: (TS23, RNA in situ) PMID:21267068
- Slc38a2: (TS23, RNA in situ) PMID:21267068
- Lypd1: (TS23, RNA in situ) PMID:21267068
- Mir140: (TS23, RNA in situ) PMID:21267068
- Commd9: (TS23, RNA in situ) PMID:21267068
- Suz12: (TS23, RNA in situ) PMID:21267068
- Apbb2: (TS23, RNA in situ) PMID:21267068
- Ostc: (TS23, RNA in situ) PMID:21267068
- Wrnip1: (TS23, RNA in situ) PMID:21267068
- Fbxo4: (TS23, RNA in situ) PMID:21267068
- Cops5: (TS23, RNA in situ) PMID:21267068
- Foxp2: (TS23, RNA in situ) PMID:21267068
- Cd36: (TS23, RNA in situ) PMID:21267068
- Mmp9: (TS23, RNA in situ) PMID:21267068
- Rab4b (RAB4B, member RAS oncogene family): (TS23, RNA in situ) PMID:21267068
- Lmcd1: (TS23, RNA in situ) PMID:21267068
- Slc26a7: (TS23, RNA in situ) PMID:21267068
- Nutf2: (TS23, RNA in situ) PMID:21267068
- Srebf1: (TS23, RNA in situ) PMID:21267068
- Qki: (TS23, RNA in situ) PMID:21267068
- Epyc (epiphycan): (TS23, RNA in situ) PMID:21267068
- Sox10 (SRY (sex determining region Y)-box 10): (TS23, RNA in situ) PMID:21267068
- Cops7b: (TS23, RNA in situ) PMID:21267068
- Ccn2: (TS23, RNA in situ) PMID:21267068
- Emp3 (epithelial membrane protein 3): (TS23, RNA in situ) PMID:21267068
- Mir412: (TS23, RNA in situ) PMID:21267068
- Haus4: (TS23, RNA in situ) PMID:21267068
- Klf15: (TS23, RNA in situ) PMID:21267068
- Dgat2: (TS23, RNA in situ) PMID:21267068
- Pcsk6: (TS23, RNA in situ) PMID:21267068
- Tnfsf4: (TS23, RNA in situ) PMID:21267068
- Atp6v0a2: (TS23, RNA in situ) PMID:21267068
- Scn5a: (TS23, RNA in situ) PMID:21267068
- Proser2: (TS23, RNA in situ) PMID:21267068
- Extl1: (TS23, RNA in situ) PMID:21267068
- Arf2: (TS23, RNA in situ) PMID:21267068
- Mir484 (microRNA 484): (TS23, RNA in situ) PMID:21267068
- Nr2f2: (TS23, RNA in situ) PMID:21267068
- Rlbp1: (TS23, RNA in situ) PMID:21267068
- Prkg1: (TS23, RNA in situ) PMID:21267068
- Stt3a: (TS23, RNA in situ) PMID:21267068
- Fcgrt: (TS23, RNA in situ) PMID:21267068
- Grem1: (TS23, RNA in situ) PMID:21267068
- Acot6: (TS23, RNA in situ) PMID:21267068
- Sult1c2: (TS23, RNA in situ) PMID:21267068
- Cnmd: (TS23, RNA in situ) PMID:21267068
- Dusp6: (TS23, RNA in situ) PMID:21267068
- Cadm2 (cell adhesion molecule 2): (TS23, RNA in situ) PMID:21267068
- Pomt2: (TS23, RNA in situ) PMID:21267068
- Rap1gap: (TS23, RNA in situ) PMID:21267068
- Bambi: (TS23, RNA in situ) PMID:21267068
- Cul7: (TS23, RNA in situ) PMID:21267068
- Abtb1: (TS23, RNA in situ) PMID:21267068
- Zfp469 (zinc finger protein 469): (TS23, RNA in situ) PMID:21267068
- Rgs7: (TS23, RNA in situ) PMID:21267068
- Dct (dopachrome tautomerase): (TS23, RNA in situ) PMID:21267068
- Sned1: (TS23, RNA in situ) PMID:21267068
- S100a9: (TS23, RNA in situ) PMID:21267068
- Scx: (TS23, RNA in situ) PMID:21267068
- Mir331: (TS23, RNA in situ) PMID:21267068
- Daam2: (TS23, RNA in situ) PMID:21267068
- Mrpl17: (TS23, RNA in situ) PMID:21267068
- Peli2: (TS23, RNA in situ) PMID:21267068
- Pycr1: (TS23, RNA in situ) PMID:21267068
- Ttc16: (TS23, RNA in situ) PMID:21267068
- Atp1b1: (TS23, RNA in situ) PMID:21267068
- Tspan4: (TS23, RNA in situ) PMID:21267068
- Zfhx3: (TS23, RNA in situ) PMID:21267068
- Plcg2: (TS23, RNA in situ) PMID:21267068
- Ifi205 (interferon activated gene 205): (TS23, RNA in situ) PMID:21267068
- Dap (death-associated protein): (TS23, RNA in situ) PMID:21267068
- Lypd10: (TS23, RNA in situ) PMID:21267068
- Chchd5: (TS23, RNA in situ) PMID:21267068
- Msrb3: (TS23, RNA in situ) PMID:21267068
- Jagn1 (jagunal vesicle mediated transporter 1): (TS23, RNA in situ) PMID:21267068
- Vasn: (TS23, RNA in situ) PMID:21267068
- Slc5a3: (TS23, RNA in situ) PMID:21267068
- Slc39a14: (TS23, RNA in situ) PMID:21267068
- Ccl27al: (TS23, RNA in situ) PMID:21267068
- Fbln2: (TS23, RNA in situ) PMID:21267068
- P2rx4: (TS23, RNA in situ) PMID:21267068
- Upk2: (TS23, RNA in situ) PMID:21267068
- Mir700: (TS23, RNA in situ) PMID:21267068
- Rarg: (TS23, RNA in situ) PMID:21267068
- Cldn11: (TS23, RNA in situ) PMID:21267068
- Runx2: (TS23, RNA in situ) PMID:21267068; (TS24, RNA in situ) PMID:9182762
- Vill: (TS23, RNA in situ) PMID:21267068
- Rab11fip4: (TS23, RNA in situ) PMID:21267068
- Fgfrl1: (TS23, RNA in situ) PMID:21267068
- Tbrg1: (TS23, RNA in situ) PMID:21267068
- Mettl22: (TS23, RNA in situ) PMID:21267068
- Asb4: (TS23, RNA in situ) PMID:21267068
- Mir434: (TS23, RNA in situ) PMID:21267068
- Eln: (TS23, RNA in situ) PMID:21267068
- Lpar4: (TS23, RNA in situ) PMID:21267068
- Spry4: (TS23, RNA in situ) PMID:21267068
- Nxpe2: (TS23, RNA in situ) PMID:21267068
- Serpine2: (TS23, RNA in situ) PMID:21267068
- Atp6v0e: (TS23, RNA in situ) PMID:21267068
- Hs3st3a1 (heparan sulfate (glucosamine) 3-O-sulfotransferase 3A1): (TS23, RNA in situ) PMID:21267068
- Klk7: (TS23, RNA in situ) PMID:21267068
- Pdx1: (TS23, RNA in situ) PMID:21267068
- Pax3: (TS23, RNA in situ) PMID:21267068
- Unc5cl: (TS23, RNA in situ) PMID:21267068
- Sox8: (TS23, RNA in situ) PMID:21267068
- Adam12: (TS23, RNA in situ) PMID:21267068
- Plk4: (TS23, RNA in situ) PMID:21267068
- Gcnt1: (TS23, RNA in situ) PMID:21267068
- Lrp12: (TS23, RNA in situ) PMID:21267068
- Ets2: (TS23, RNA in situ) PMID:21267068
- Col14a1: (TS23, RNA in situ) PMID:21267068
- Trpv4: (TS23, RNA in situ) PMID:21267068
- Twsg1: (TS23, RNA in situ) PMID:16905550
- Mir350: (TS23, RNA in situ) PMID:21267068
- Trip10: (TS23, RNA in situ) PMID:21267068
- Mlec: (TS23, RNA in situ) PMID:21267068
- Fbln7: (TS23, RNA in situ) PMID:21267068
- Fgfr4: (TS23, RNA in situ) PMID:21267068
- Rasal2: (TS23, RNA in situ) PMID:21267068
- Flnb: (TS23, RNA in situ) PMID:21267068
- Col2a1: (TS23, RNA in situ) PMID:21267068
- Fkbp9: (TS23, RNA in situ) PMID:21267068
- Copg1: (TS23, RNA in situ) PMID:21267068
- Adhfe1: (TS23, RNA in situ) PMID:21267068
- Dad1 (defender against cell death 1): (TS23, RNA in situ) PMID:21267068
- Gprin1: (TS23, RNA in situ) PMID:21267068
- Robo1: (TS23, RNA in situ) PMID:21267068
- Abtb2: (TS23, RNA in situ) PMID:21267068
- Meltf: (TS23, RNA in situ) PMID:21267068
- Cyp3a11: (TS23, RNA in situ) PMID:21267068
- Mir697 (microRNA 697): (TS23, RNA in situ) PMID:21267068
- Unc5c: (TS23, RNA in situ) PMID:21267068
- Nt5dc2: (TS23, RNA in situ) PMID:21267068
- Bcat1: (TS23, RNA in situ) PMID:21267068
- Ror2: (TS24, RNA in situ) PMID:14745966
- Zfp536 (zinc finger protein 536): (TS23, RNA in situ) PMID:21267068
- Cadps2: (TS23, RNA in situ) PMID:21267068
- Sftpd: (TS23, RNA in situ) PMID:21267068
- Magel2: (TS23, RNA in situ) PMID:21267068
- Rab28: (TS23, RNA in situ) PMID:21267068
- Tfap2b: (TS23, RNA in situ) PMID:29122676
- Bmp3 (bone morphogenetic protein 3): (TS23, RNA in situ) PMID:21267068
- Rai14: (TS23, RNA in situ) PMID:21267068
- Dpyd: (TS23, RNA in situ) PMID:21267068
- Smc2: (TS23, RNA in situ) PMID:21267068
- Papss2: (TS23, RNA in situ) PMID:21267068
- Nrf1: (TS23, RNA in situ) PMID:21267068
- Lars1: (TS23, RNA in situ) PMID:21267068
- Ncmap: (TS23, RNA in situ) PMID:21267068
- Add2: (TS23, RNA in situ) PMID:21267068
- Art5: (TS23, RNA in situ) PMID:21267068
- Hpse: (TS23, RNA in situ) PMID:21267068
- Wnk4: (TS23, RNA in situ) PMID:21267068
- Fkbp11: (TS23, RNA in situ) PMID:21267068
- Pde8b (phosphodiesterase 8B): (TS23, RNA in situ) PMID:21267068
- Pde1b: (TS23, RNA in situ) PMID:21267068
- Akr1c6: (TS23, RNA in situ) PMID:21267068
- Mir292: (TS23, RNA in situ) PMID:21267068
- Fzd9: (TS23, RNA in situ) PMID:21267068
- Cnot7: (TS23, RNA in situ) PMID:21267068
- Adrm1: (TS23, RNA in situ) PMID:21267068
- Paral1: (TS23, RNA in situ) PMID:21267068
- Runx1: (TS23, RNA in situ) PMID:21267068
- Dnaaf2: (TS23, RNA in situ) PMID:21267068
- Pcolce2: (TS23, RNA in situ) PMID:12393877; (TS23, RNA in situ) PMID:21267068
- Tnfaip8: (TS23, RNA in situ) PMID:21267068
- Pgk1: (TS23, RNA in situ) PMID:21267068
- Arhgap27: (TS23, RNA in situ) PMID:21267068
- Ssr4: (TS23, RNA in situ) PMID:21267068
- Tmed3: (TS23, RNA in situ) PMID:21267068
- Arhgap24: (TS23, RNA in situ) PMID:21267068
- Plekhb1: (TS23, RNA in situ) PMID:21267068
- Srpx: (TS23, RNA in situ) PMID:21267068
- Stra6: (TS23, RNA in situ) PMID:21267068
- Etv5: (TS23, RNA in situ) PMID:21267068
- Galnt18: (TS23, RNA in situ) PMID:21267068
- Mapk8ip2: (TS23, RNA in situ) PMID:21267068
- Ces1g: (TS23, RNA in situ) PMID:21267068
- Mir34b: (TS23, RNA in situ) PMID:21267068
- Foxp1: (TS23, RNA in situ) PMID:21267068
- Mir503 (microRNA 503): (TS23, RNA in situ) PMID:21267068
- Ebi3 (Epstein-Barr virus induced gene 3): (TS23, RNA in situ) PMID:21267068
- Tm9sf2: (TS23, RNA in situ) PMID:21267068
- Klk10: (TS23, RNA in situ) PMID:21267068
- Fkbp3: (TS23, RNA in situ) PMID:15908283
- Zc3h7a: (TS23, RNA in situ) PMID:21267068
- Mir540: (TS23, RNA in situ) PMID:21267068
- Spmip6 (sperm microtubule inner protein 6): (TS23, RNA in situ) PMID:21267068
- Eps8: (TS23, RNA in situ) PMID:21267068
- Slc22a6: (TS23, RNA in situ) PMID:21267068
- Svep1 (sushi, von Willebrand factor type A, EGF and pentraxin domain containing 1): (TS23, RNA in situ) PMID:21267068
- Odr4: (TS23, RNA in situ) PMID:21267068
- Foxc2: (TS23, RNA in situ) PMID:21267068
- Kcnmb1 (potassium large conductance calcium-activated channel, subfamily M, beta member 1): (TS23, RNA in situ) PMID:21267068
- Colec12: (TS23, RNA in situ) PMID:21267068
- Fasn (fatty acid synthase): (TS23, RNA in situ) PMID:21267068
- Stat4: (TS23, RNA in situ) PMID:21267068
- Apod: (TS23, RNA in situ) PMID:21267068
- Mir218-1: (TS23, RNA in situ) PMID:21267068
- Tgfbi: (TS23, RNA in situ) PMID:21267068

Structure: turbinate bone primordium
Identifier: EMAPA:35890
Parent terms: is a cranium bone primordium; part of viscerocranium
